Organism: Mus musculus
Source: miEAA, NPInter precursor

microRNAs (1):
mmu-mir-122

microRNA set: NONMMUG031136
